# TG(18:3(6Z,9Z,12Z)/20:5(5Z,8Z,11Z,14Z,17Z)/22:5(7Z,10Z,13Z,16Z,19Z))

Organism: Homo sapiens
Source: Harmonizome dataset HMDB Metabolites of Enzymes
Set type: metabolite
Association: protein-metabolite associations by manual literature curation
Measurement: association by literature curation

Genes (34):
- APOA1 (apolipoprotein A1)
- APOA4 (apolipoprotein A4)
- APOA5 (apolipoprotein A5)
- APOB (apolipoprotein B)
- APOC3 (apolipoprotein C3)
- APOE (apolipoprotein E)
- CD36 (CD36 molecule (CD36 blood group))
- CEL (carboxyl ester lipase)
- CES1 (carboxylesterase 1)
- CETP (cholesteryl ester transfer protein)
- CPT1A (carnitine palmitoyltransferase 1A)
- CPT1B (carnitine palmitoyltransferase 1B)
- CPT2 (carnitine palmitoyltransferase 2)
- DGAT1 (diacylglycerol O-acyltransferase 1)
- DGAT2 (diacylglycerol O-acyltransferase 2)
- LIPA (lipase A, lysosomal acid type)
- LIPC (lipase C, hepatic type)
- LIPE (lipase E, hormone sensitive type)
- LIPF (lipase F, gastric type)
- LIPG (lipase G, endothelial type)
- LPL (lipoprotein lipase)
- MGLL (monoglyceride lipase)
- MOGAT1 (monoacylglycerol O-acyltransferase 1)
- MOGAT2 (monoacylglycerol O-acyltransferase 2)
- MOGAT3 (monoacylglycerol O-acyltransferase 3)
- MTTP (microsomal triglyceride transfer protein)
- P4HB (prolyl 4-hydroxylase subunit beta)
- PLB1 (phospholipase B1)
- PNLIP (pancreatic lipase)
- PNLIPRP1 (pancreatic lipase related protein 1)
- PNLIPRP2 (pancreatic lipase related protein 2 (gene/pseudogene))
- PNPLA3 (patatin like domain 3, 1-acylglycerol-3-phosphate O-acyltransferase)
- PNPLA4 (patatin like domain 4, phospholipase and triacylglycerol lipase)
- SLC27A1 (solute carrier family 27 member 1)

Link: http://www.hmdb.ca/metabolites/HMDB53220
